Set: Generalized hyperkeratosis
Species: Homo sapiens
Database: Enrichr library DisGeNET
Set type: genes associated with a disease
Resource: https://www.disgenet.org

Genes (18):
AKT1, FUCA1, GJA1, GJB2, GJB3, GJB4, GJB6, KLLN, KRT14, KRT5, LMNA, PIK3CA, PTEN, SDHB, SDHC, SDHD, SEC23B, ZMPSTE24
